Organism: Schizosaccharomyces pombe
Source: PomBase single-locus phenotype annotations

Genes whose perturbation gives this phenotype (1):
- mis4 (adherin Mis4): mis4-deltaN (partial_amino_acid_deletion, Not assayed or wild type, Enzyme assay data) PMID:29358048

Phenotype: normal mitotic cohesin ssDNA (lagging strand) loading
A cell phenotype observed in the vegetative growth phase of the life cycle in which cohesin ssDNA (lagging strand) loading is normal (i.e. indistinguishable from wild type) during the mitotic cell cycle. Cohesin ssDNA (lagging strand) loading is the topological linking of a cohesin ring complex to single-stranded DNA, i.e. the lagging strand, in chromatin.
Identifier: FYPO:0006482
Synonyms: normal cohesin ssDNA (lagging strand) loading during mitotic cell cycle; normal cohesin ssDNA (lagging strand) loading during vegetative growth; normal mitotic cohesin association with ssDNA (lagging strand) chromatin; normal mitotic cohesin localization to ssDNA (lagging strand) chromatin; normal second-DNA capture
Parent terms: is a normal cohesin loading
